Organism: Danio rerio
Source: FishEnrichr library GO Biological Process GeneRIF
Set type: genes linked to the term through PubMed papers that mention both

Genes (11):
osbpl2a ahr2 mustn1b sox2 hdac1 gsc sox9b nherf1a sox3 mustn1a osbpl2b

Gene set: otic vesicle development (GO:0071599)
